# Lung V2 (HLCA)-ann Level 4-SMG Serous

Organism: Homo sapiens
Source: Enrichr library Azimuth 2023
Set type: marker genes of a cell type
Resource: https://azimuth.hubmapconsortium.org/

Genes (9):
- AZGP1 (alpha-2-glycoprotein 1, zinc-binding)
- C6orf58 (chromosome 6 open reading frame 58)
- NDRG2 (NDRG family member 2)
- PART1 (prostate androgen-regulated transcript 1)
- PIGR (polymeric immunoglobulin receptor)
- PIP (prolactin induced protein)
- PRB3 (proline rich protein BstNI subfamily 3)
- RP11-1143G9.4
- S100A1 (S100 calcium binding protein A1)
